Organism: Nakaseomyces glabratus CBS 138
Source: Gene Ontology annotations
Aspect: molecular function
Evidence codes: IEA electronic annotation

Genes annotated directly (2):
- CAGL0M05203g: enables, IEA
- CAGL0J11792g: enables, IEA

GO term: RNA polymerase I general transcription initiation factor activity
A general transcription initiation factor activity that contributes to transcription start site selection and transcription initiation of genes transcribed by RNA polymerase I. Factors required for RNA polymerase I transcription initiation include upstream activation factor (UAF), core factor (CF), TATA binding protein (TBP) and RRN3. In all species characterized, RNA polymerase I transcribes a large polycistronic transcript that is processed into several mature rRNAs (3 or 4 depending on the species), including the large subunit rRNA (28S in humans), the small subunit rRNA (18S in humans), as well as one or two additional smaller rRNAs (the 5.8S rRNA in humans). In most species, this large rRNA transcript is the sole product of RNA polymerase I. However there are rare exceptions, such as Trypanosoma brucei, where RNA polymerase I also transcribes certain mRNAs.
Identifier: GO:0001181
Synonyms: general RNA polymerase I transcription factor activity; RNA polymerase I transcription general initiation factor activity
Parent terms: is a general transcription initiation factor activity
